Tonsil-L2-SCM CD8 T
Homo sapiens, Enrichr library Azimuth 2023

Set type: marker genes of a cell type
Resource: https://azimuth.hubmapconsortium.org/

Genes (9):
- CD8A (CD8 subunit alpha)
- CD8B (CD8 subunit beta)
- IL7R (interleukin 7 receptor)
- LEF1 (lymphoid enhancer binding factor 1)
- LEF1-AS1 (LEF1 antisense RNA 1)
- MAN1C1 (mannosidase alpha class 1C member 1)
- STAT4 (signal transducer and activator of transcription 4)
- TAFA1 (TAFA chemokine like family member 1)
- TXK (TXK tyrosine kinase)
